ferredoxin-NADP+ reductase activity
Homo sapiens, Gene Ontology annotations

Catalysis of the reaction: 2 reduced [2Fe-2S]-[ferredoxin] + NADP+ + H+ = 2 oxidized [2Fe-2S]-[ferredoxin] + NADPH.

Identifier: GO:0004324
Synonyms: ferredoxin-NADP reductase activity
Parent terms: is a ferredoxin-[NAD(P)H] reductase activity
Aspect: molecular function
Evidence codes: IBA biological aspect of ancestor; IDA direct assay; IEA electronic annotation; TAS traceable author statement

Genes annotated directly (1):
- FDXR (ferredoxin reductase): enables, TAS PMID:2845396; IDA PMID:38425362; TAS; IBA; 1 more
